# oxidoreductase activity, acting on a sulfur group of donors, NAD(P) as acceptor

Organism: Aspergillus nidulans FGSC A4
Source: Gene Ontology annotations
Aspect: molecular function
Evidence codes: IEA electronic annotation

Catalysis of an oxidation-reduction (redox) reaction in which a sulfur-containing group acts as a hydrogen or electron donor and reduces NAD or NADP.

Genes annotated directly (1):
- glr1 (glutathione-disulfide reductase glrA): enables, IEA

Further genes annotated to more specific terms (7):
- ANIA_01752 (sulfite reductase subunit alpha)
- ANIA_06963 (NAD(P)/FAD-dependent oxidoreductase)
- ANIA_07600 (sulfite reductase (NADPH) subunit beta)
- ANIA_08218 (protein trxB)
- ANIA_08630 (uncharacterized protein)
- gliT (thioredoxin reductase gliT)
- trr1 (thioredoxin-disulfide reductase trxR)

Identifier: GO:0016668
Synonyms: oxidoreductase activity, acting on NADH or NADPH, disulfide as acceptor; oxidoreductase activity, acting on NADH or NADPH, disulphide as acceptor; oxidoreductase activity, acting on sulphur group of donors, NAD or NADP as acceptor
Parent terms: is a oxidoreductase activity, acting on a sulfur group of donors
Child terms with annotated genes: glutathione-disulfide reductase (NADPH) activity (1); sulfite reductase (NADPH) activity (2); protein-disulfide reductase [NAD(P)H] activity (5)
